Organism: Mus musculus (genes given as human orthologs)
Source: Harmonizome dataset Allen Brain Atlas Adult Mouse Brain Tissue Gene Expression Profiles
Set type: tissue
Association: gene-tissue associations by differential expression of gene across tissues
Measurement: gene expression by in situ hybridization

High expression (90):
- POC1B (POC1 centriolar protein B)
- HSDL1 (hydroxysteroid dehydrogenase like 1)
- ACMSD (aminocarboxymuconate semialdehyde decarboxylase)
- OTOA (otoancorin)
- CLPTM1L (CLPTM1 like)
- C8orf76 (chromosome 8 open reading frame 76)
- SLC9B2 (solute carrier family 9 member B2)
- BNIP2 (BCL2 interacting protein 2)
- DNAH8 (dynein axonemal heavy chain 8)
- CHRNA1 (cholinergic receptor nicotinic alpha 1 subunit)
- TWIST2 (twist family bHLH transcription factor 2)
- SLC6A3 (solute carrier family 6 member 3)
- CHRNB3 (cholinergic receptor nicotinic beta 3 subunit)
- LIX1 (limb and CNS expressed 1)
- MBOAT1 (membrane bound glycerophospholipid O-acyltransferase 1)
- GHSR (growth hormone secretagogue receptor)
- ORAI1 (ORAI calcium release-activated calcium modulator 1)
- FOXA1 (forkhead box A1)
- UGT1A1 (UDP glucuronosyltransferase family 1 member A1)
- ITGAE (integrin subunit alpha E)
- NTSR1 (neurotensin receptor 1)
- THADA (THADA armadillo repeat containing)
- AWAT2 (acyl-CoA wax alcohol acyltransferase 2)
- CSNK1G3 (casein kinase 1 gamma 3)
- ADGB (androglobin)
- POSTN (periostin)
- ADGRV1 (adhesion G protein-coupled receptor V1)
- INVS (inversin)
- NDC1 (NDC1 transmembrane nucleoporin)
- ISL2 (ISL LIM homeobox 2)
- ZYG11A (zyg-11 family member A, cell cycle regulator)
- CLSTN3 (calsyntenin 3)
- DDC (dopa decarboxylase)
- CFTR (CF transmembrane conductance regulator)
- EN1 (engrailed homeobox 1)
- SLCO1B3 (solute carrier organic anion transporter family member 1B3)
- DNAH5 (dynein axonemal heavy chain 5)
- PCDHB3 (protocadherin beta 3)
- ARHGAP29 (Rho GTPase activating protein 29)
- KLHL1 (kelch like family member 1)
- DNAAF19 (dynein axonemal assembly factor 19)
- GUCY2C (guanylate cyclase 2C)
- OR51B6 (olfactory receptor family 51 subfamily B member 6)
- RET (ret proto-oncogene)
- ALDH1A1 (aldehyde dehydrogenase 1 family member A1)
- IQCJ (IQ motif containing J)
- PPP3R2 (protein phosphatase 3 regulatory subunit B, beta)
- LRRC24 (leucine rich repeat containing 24)
- SLC35H1 (solute carrier family 35 member H1)
- VAV2 (vav guanine nucleotide exchange factor 2)
- TRNT1 (tRNA nucleotidyl transferase 1)
- PARD6A (par-6 family cell polarity regulator alpha)
- SLC18A2 (solute carrier family 18 member A2)
- KCND3 (potassium voltage-gated channel subfamily D member 3)
- NSUN4 (NOP2/Sun RNA methyltransferase 4)
- KCNS3 (potassium voltage-gated channel modifier subfamily S member 3)
- EXD1 (exonuclease 3'-5' domain containing 1)
- BCAS1 (brain enriched myelin associated protein 1)
- LSS (lanosterol synthase)
- TACR3 (tachykinin receptor 3)
- MRM3 (mitochondrial rRNA methyltransferase 3)
- NTN1 (netrin 1)
- NPAS3 (neuronal PAS domain protein 3)
- FAM161A (FAM161 centrosomal protein A)
- CYP2F1 (cytochrome P450 family 2 subfamily F member 1)
- COX7A2L (cytochrome c oxidase subunit 7A2 like)
- CREBZF (CREB/ATF bZIP transcription factor)
- PRMT7 (protein arginine methyltransferase 7)
- AXDND1 (axonemal dynein light chain domain containing 1)
- TEDDM1 (transmembrane epididymal protein 1)
- MRPL21 (mitochondrial ribosomal protein L21)
- CFAP97 (cilia and flagella associated protein 97)
- GP6 (glycoprotein VI platelet)
- C1QL2 (complement C1q like 2)
- TUBB2A (tubulin beta 2A class IIa)
- GCH1 (GTP cyclohydrolase 1)
- NECAP1 (NECAP endocytosis associated 1)
- NLRP12 (NLR family pyrin domain containing 12)
- SGMS1 (sphingomyelin synthase 1)
- AGPAT4 (1-acylglycerol-3-phosphate O-acyltransferase 4)
- CHRNA5 (cholinergic receptor nicotinic alpha 5 subunit)
- NTN3 (netrin 3)
- OR52I2 (olfactory receptor family 52 subfamily I member 2)
- BBS4 (Bardet-Biedl syndrome 4)
- SLC37A2 (solute carrier family 37 member 2)
- LRRC3B (leucine rich repeat containing 3B)
- HTR2B (5-hydroxytryptamine receptor 2B)
- DUSP22 (dual specificity phosphatase 22)
- CCDC184 (coiled-coil domain containing 184)
- CTBS (chitobiase)

Low expression (132):
TEX28, CXorf65, PUS3, GPRC5A, GGPS1, TMEM52, PCDHA13, TNFSF8, HSCB, FOXA3, TFPI2, IL6, CIB1, EEF2KMT, STPG3, LY96, SHC4, PTH, COX18, DTX2, SYCP3, GLOD5, WDR64, CBR4, SLC2A9,
HIVEP3, GKN1, TMEM215, GALNT4, IL22RA1, BTNL2, G2E3, C4orf17, GOLGA4, C2orf81, IL5, BHLHE23, IL21R, C10orf90, DRC9, PRSS33, RRM2, GCFC2, ZFP90, SLURP1, ATF1, MARCHF9, HOXB3, IL18RAP, OAS2,
C1orf162, ZFYVE26, HUS1B, TNFAIP8, CCT6B, TM2D2, ZNF729, GABRR1, MAP3K5, SEMA3A, RUNX3, GLIPR2, TTC9B, RBMX, SLC12A1, LCN6, KRT6B, TRIP6, SRARP, MEIG1, PLCB2, KISS1R, GNA14, TMEM273, DUSP23,
TBPL2, VPS13C, OR13J1, KLHL41, MAGEB5, AKAP14, ASTE1, SPIB, UGGT2, ADAMTS20, LRRC36, GNRH1, POLQ, PLA2G2F, CYB5R2, NPR1, TRPV2, ZNF394, CCND2, SKA1, CENPP, S100A13, PCDHGA1, BAG4, DNAL1,
CA1, ISG20L2, PRKCQ, SLC39A2, ZAN, HTR3A, CCDC34, RNF41, PSMA8, ZDHHC1, OTOF, AOC3, GM2A, NPVF, SLC10A2, TNS4, LMNB1, TRHDE, MYBPC1, TRAT1, ZBTB46, MSH5, OMD, RFC5, ADGRG6,
CPLANE2, LRP2, PLEKHG4, QTRT2, DNAH14, SMYD1, CRHR2

Gene set: basal plate of p1
